Organism: Xenopus laevis
Source: Alliance of Genome Resources disease annotations
Evidence codes: IEA electronic annotation

Associated genes (95):
- tp73.S (tumor protein p73 S homeolog): marker via orthology, IEA based on TP73 (Hsa)
- fgfr2.L (fibroblast growth factor receptor 2 L homeolog): implicated via orthology, IEA based on FGFR2 (Hsa)
- kmt2b.L (lysine methyltransferase 2B L homeolog): implicated via orthology, IEA based on KMT2B (Hsa)
- ier2.S (immediate early response 2 S homeolog): marker via orthology, IEA based on IER2 (Hsa)
- kdr.L (kinase insert domain receptor L homeolog): implicated via orthology, IEA based on KDR (Hsa)
- gpx4.S (glutathione peroxidase 4 S homeolog): implicated via orthology, IEA based on GPX4 (Hsa)
- gata6.L (GATA binding protein 6 L homeolog): implicated via orthology, IEA based on GATA6 (Hsa)
- tp73.L (tumor protein p73 L homeolog): marker via orthology, IEA based on TP73 (Hsa)
- bcl2l2.S (BCL2-like 2 S homeolog): marker via orthology, IEA based on BCL2L2 (Hsa)
- fos.S (FBJ murine osteosarcoma viral oncogene homolog S homeolog): marker via orthology, IEA based on FOS (Hsa)
- gstt1.L (glutathione S-transferase theta 1 L homeolog): implicated via orthology, IEA based on GSTT1 (Hsa)
- ezh2.L (enhancer of zeste 2 polycomb repressive complex 2 subunit L homeolog): implicated via orthology, IEA based on EZH2 (Hsa)
- socs1.S (suppressor of cytokine signaling 1 S homeolog): marker via orthology, IEA based on SOCS1 (Hsa)
- rgs5.L (regulator of G-protein signaling 5 L homeolog): implicated via orthology, IEA based on RGS5 (Hsa)
- gjb3.S (gap junction protein beta 3 S homeolog): implicated via orthology, IEA based on GJB3 (Hsa)
- bcl2l2.L (BCL2-like 2 L homeolog): marker via orthology, IEA based on BCL2L2 (Hsa)
- gsk3b.S (glycogen synthase kinase 3 beta S homeolog): marker via orthology, IEA based on GSK3B (Hsa)
- rictor.S (RPTOR independent companion of MTOR, complex 2 S homeolog): marker via orthology, IEA based on RICTOR (Hsa)
- smarcb1.L (SWI/SNF related BAF chromatin remodeling complex subunit B1 L homeolog): marker via orthology, IEA based on SMARCB1 (Hsa)
- raf1.L (Raf-1 proto-oncogene, serine/threonine kinase L homeolog): marker via orthology, IEA based on RAF1 (Hsa)
- rictor.L (RPTOR independent companion of MTOR, complex 2 L homeolog): marker via orthology, IEA based on RICTOR (Hsa)
- mapk1.L (mitogen-activated protein kinase 1 L homeolog): implicated via orthology, IEA based on MAPK1 (Hsa)
- mapk8.L (mitogen-activated protein kinase 8 L homeolog): marker via orthology, IEA based on MAPK8 (Hsa)
- birc7.L (baculoviral IAP repeat containing 7 L homeolog): marker via orthology, IEA based on BIRC7 (Hsa)
- rab24.S (RAB24, member RAS oncogene family S homeolog): implicated via orthology, IEA based on RAB24 (Hsa)
- emx2.S (empty spiracles homeobox 2 S homeolog): marker via orthology, IEA based on EMX2 (Hsa)
- kcnh1.L (potassium voltage-gated channel subfamily H member 1 L homeolog): implicated via orthology, IEA based on KCNH1 (Hsa)
- jun.S (jun proto-oncogene S homeolog): marker via orthology, IEA based on JUN (Hsa)
- jun.L (jun proto-oncogene L homeolog): marker via orthology, IEA based on JUN (Hsa)
- ezh2.S (enhancer of zeste 2 polycomb repressive complex 2 subunit S homeolog): implicated via orthology, IEA based on EZH2 (Hsa)
- rsph1.L (radial spoke head component 1 L homeolog): implicated via orthology, IEA based on RSPH1 (Hsa)
- raf1.S (Raf-1 proto-oncogene, serine/threonine kinase S homeolog): marker via orthology, IEA based on RAF1 (Hsa)
- stat5b.S (signal transducer and activator of transcription 5B S homeolog): implicated via orthology, IEA based on STAT5B (Hsa) | marker via orthology, IEA based on STAT5B (Hsa)
- fam151a.S (family with sequence similarity 151 member A S homeolog): implicated via orthology, IEA based on FAM151A (Hsa)
- kdr.S (kinase insert domain receptor S homeolog): implicated via orthology, IEA based on KDR (Hsa)
- cyp24a1.S (cytochrome P450 family 24 subfamily A member 1 S homeolog): implicated via orthology, IEA based on CYP24A1 (Hsa)
- emx2.L (empty spiracles homeobox 2 L homeolog): marker via orthology, IEA based on EMX2 (Hsa)
- gpx4.L (glutathione peroxidase 4 L homeolog): implicated via orthology, IEA based on GPX4 (Hsa)
- xrcc1.L (X-ray repair complementing defective repair in Chinese hamster cells 1 L homeolog): implicated via orthology, IEA based on XRCC1 (Hsa)
- flt3.S (fms related tyrosine kinase 3 S homeolog): implicated via orthology, IEA based on FLT3 (Hsa)
- hpca.S (hippocalcin S homeolog): marker via orthology, IEA based on HPCA (Hsa)
- braf.L (B-Raf proto-oncogene, serine/threonine kinase L homeolog): implicated via orthology, IEA based on BRAF (Hsa)
- fgfr2.S (fibroblast growth factor receptor 2 S homeolog): implicated via orthology, IEA based on FGFR2 (Hsa)
- mapk8.S (mitogen-activated protein kinase 8 S homeolog): marker via orthology, IEA based on MAPK8 (Hsa)
- fos.L (FBJ murine osteosarcoma viral oncogene homolog L homeolog): marker via orthology, IEA based on FOS (Hsa)
- flt3.L (fms related tyrosine kinase 3 L homeolog): implicated via orthology, IEA based on FLT3 (Hsa)
- tp53.L (tumor protein p53 L homeolog): marker via orthology, IEA based on TP53 (Hsa)
- stra6.L (signaling receptor and transporter of retinol STRA6 L homeolog): marker via orthology, IEA based on STRA6 (Hsa)
- runx1.L (RUNX family transcription factor 1 L homeolog): marker via orthology, IEA based on RUNX1 (Hsa)
- birc7.S (baculoviral IAP repeat containing 7 S homeolog): marker via orthology, IEA based on BIRC7 (Hsa)
- mapk1.S (mitogen-activated protein kinase 1 S homeolog): implicated via orthology, IEA based on MAPK1 (Hsa)
- cd44.S (CD44 molecule (IN blood group) S homeolog): implicated via orthology, IEA based on CD44 (Hsa)
- arpc2.L (actin related protein 2/3 complex subunit 2 L homeolog): marker via orthology, IEA based on ARPC2 (Hsa)
- erbb3.S (erb-b2 receptor tyrosine kinase 3 S homeolog): marker via orthology, IEA based on ERBB3 (Hsa)
- junb.L (jun B proto-oncogene L homeolog): marker via orthology, IEA based on JUNB (Hsa)
- runx1.S (RUNX family transcription factor 1 S homeolog): marker via orthology, IEA based on RUNX1 (Hsa)
- gstm1.S (glutathione S-transferase mu 1 S homeolog): implicated via orthology, IEA based on GSTM1 (Hsa)
- ncoa2.L (nuclear receptor coactivator 2 L homeolog): marker via orthology, IEA based on NCOA2 (Hsa)
- ca12.L (carbonic anhydrase XII L homeolog): marker via orthology, IEA based on CA12 (Hsa)
- gata6.S (GATA binding protein 6 S homeolog): implicated via orthology, IEA based on GATA6 (Hsa)
- tpst1.S (tyrosylprotein sulfotransferase 1 S homeolog): implicated via orthology, IEA based on TPST1 (Hsa)
- pcsk4.L (proprotein convertase subtilisin/kexin type 4 L homeolog): implicated via orthology, IEA based on PCSK4 (Hsa)
- gjb3.L (gap junction protein beta 3 L homeolog): implicated via orthology, IEA based on GJB3 (Hsa)
- myd88.S (myeloid differentiation primary response 88 S homeolog): marker via orthology, IEA based on MYD88 (Hsa)
- erbb3.L (erb-b2 receptor tyrosine kinase 3 L homeolog): marker via orthology, IEA based on ERBB3 (Hsa)
- myd88.L (myeloid differentiation primary response 88 L homeolog): marker via orthology, IEA based on MYD88 (Hsa)
- tpst1.L (tyrosylprotein sulfotransferase 1 L homeolog): implicated via orthology, IEA based on TPST1 (Hsa)
- rgs5.S (regulator of G-protein signaling 5 S homeolog): implicated via orthology, IEA based on RGS5 (Hsa)
- ccdc17.L (coiled-coil domain containing 17 L homeolog): implicated via orthology, IEA based on CCDC17 (Hsa)
- cd44.L (CD44 molecule (IN blood group) L homeolog): implicated via orthology, IEA based on CD44 (Hsa)
- stat5b.L (signal transducer and activator of transcription 5B L homeolog): marker via orthology, IEA based on STAT5B (Hsa) | implicated via orthology, IEA based on STAT5B (Hsa)
- stra6.S (signaling receptor and transporter of retinol STRA6 S homeolog): marker via orthology, IEA based on STRA6 (Hsa)
- junb.S (jun B proto-oncogene S homeolog): marker via orthology, IEA based on JUNB (Hsa)
- il16.L (interleukin 16 L homeolog): implicated via orthology, IEA based on IL16 (Hsa)
- rab24.L (RAB24, member RAS oncogene family L homeolog): implicated via orthology, IEA based on RAB24 (Hsa)
- braf.S (B-Raf proto-oncogene, serine/threonine kinase S homeolog): implicated via orthology, IEA based on BRAF (Hsa)
- kmt2b.S (lysine methyltransferase 2B S homeolog): implicated via orthology, IEA based on KMT2B (Hsa)
- cyp24a1.L (cytochrome P450 family 24 subfamily A member 1 L homeolog): implicated via orthology, IEA based on CYP24A1 (Hsa)
- socs1.L (suppressor of cytokine signaling 1 L homeolog): marker via orthology, IEA based on SOCS1 (Hsa)
- gsk3b.L (glycogen synthase kinase 3 beta L homeolog): marker via orthology, IEA based on GSK3B (Hsa)
- smarcb1.S (SWI/SNF related BAF chromatin remodeling complex subunit B1 S homeolog): marker via orthology, IEA based on SMARCB1 (Hsa)
- ncoa2.S (nuclear receptor coactivator 2 S homeolog): marker via orthology, IEA based on NCOA2 (Hsa)
- ier2.L (immediate early response 2 L homeolog): marker via orthology, IEA based on IER2 (Hsa)
- borcs5.L (BLOC-1 related complex subunit 5 L homeolog): implicated via orthology, IEA based on BORCS5 (Hsa)
- arpc2.S (actin related protein 2/3 complex subunit 2 S homeolog): marker via orthology, IEA based on ARPC2 (Hsa)
- utp23.L (UTP23, small subunit processome component L homeolog): implicated via orthology, IEA based on UTP23 (Hsa)
- kcnh1.S (potassium voltage-gated channel subfamily H member 1 S homeolog): implicated via orthology, IEA based on KCNH1 (Hsa)
- il16.S (interleukin 16 S homeolog): implicated via orthology, IEA based on IL16 (Hsa)
- slc7a5.S (solute carrier family 7 member 5 S homeolog): marker via orthology, IEA based on SLC7A5 (Hsa)
- utp23.S (UTP23, small subunit processome component S homeolog): implicated via orthology, IEA based on UTP23 (Hsa)
- tp53.S (tumor protein p53 S homeolog): marker via orthology, IEA based on TP53 (Hsa)
- xrcc1.S (X-ray repair complementing defective repair in Chinese hamster cells 1 S homeolog): implicated via orthology, IEA based on XRCC1 (Hsa)
- hpca.L (hippocalcin L homeolog): marker via orthology, IEA based on HPCA (Hsa)
- slc7a5.L (solute carrier family 7 member 5 L homeolog): marker via orthology, IEA based on SLC7A5 (Hsa)
- rnaset2.L (ribonuclease T2 L homeolog): implicated via orthology, IEA based on RNASET2 (Hsa)

Further genes annotated to more specific terms (73):
pik3r3.L, lox.S, chd4.S, fech.L, mmp9.2.S, srsf5.L, tgfb1.L, stat1.S, tet2.S, ubr5.L, srsf4.L, map2k7.L, mmp2.S, pik3r3.S, src.S, pfas.S, nos2.L, bcl2.S, gstp1.L, eef2.L, pcsk5.S, fosl2.L, kdm6a.L, anxa7.S, fech.S,
gata1.L, smc2.S, daxx.L, ubr5.S, eef2.S, foxa1.S, kdm6a.S, gstk1.L, nos2.S, map2k7.S, chd4.L, abhd5.L, gsto1.S, gsto1.L, mmp9.S, gata1.S, stat3.L, pcsk5.L, smc2.L, stat6.S, bax.L, tgfb1.S, pik3ca.S, fosl1.L, abhd5.S,
fosl2.S, foxa1.L, bax.S, stat6.L, srsf4.S, stat1.L, src.L, srsf5.S, eef2.2.S, fosl1.S, jak2.L, tet2.L, anxa7.L, bcl2.L, srsf6.L, srsf6.S, jak2.S, rac1.L, pik3ca.L, mmp9.2.L, stat4.L, gstk1.S, lox.L

Disease: colorectal adenocarcinoma
A colorectal carcinoma that derives from epithelial cells of glandular origin.
Identifier: DOID:0050861
Synonyms: ADENOCARCINOMA OF THE LARGE INTESTINE
Parent terms: is a colorectal carcinoma; is a adenocarcinoma
Child terms with annotated genes: rectum adenocarcinoma (11); colon adenocarcinoma (85)
